Organism: Homo sapiens
Source: Alliance of Genome Resources disease annotations
Evidence codes: IAGP association of genotype and phenotype

Associated genes (1):
- IL13 (interleukin 13): implicated, IAGP PMID:19220774

Disease: egg allergy
A food allergy that is an allergy or hypersensitivity to dietary substances from the yolk or whites of eggs, causing an overreaction of the immune system which may lead to severe physical symptoms.
Identifier: DOID:4377
Synonyms: allergy to eggs; egg allergies; egg hypersensitivities; egg hypersensitivity
Parent terms: is a food allergy
